artery smooth muscle contraction
Gallus gallus, Gene Ontology annotations

A process in which force is generated within smooth muscle tissue, resulting in a change in muscle geometry. This process occurs in the artery. Force generation involves a chemo-mechanical energy conversion step that is carried out by the actin/myosin complex activity, which generates force through ATP hydrolysis. The artery is a vessel carrying blood away from the heart.

Identifier: GO:0014824
Parent terms: is a tonic smooth muscle contraction; is a vascular associated smooth muscle contraction
Aspect: biological process
Evidence codes: IEA electronic annotation

Genes annotated directly (1):
- EDN2 (endothelin 2): involved in, IEA
